Organism: Homo sapiens
Source: Harmonizome dataset ChEA Transcription Factor Binding Site Profiles
Set type: transcription factor binding site profile
Association: gene-transcription factor binding site profile associations from low-throughput or high-throughput transcription factor functional studies
Measurement: association by data aggregation

Genes (1854):
ABCC1, LDHAL6A, PBLD, SEC61B, MBTD1, KPNA1, IGF1R, GARIN2, DNAJC2, AFG3L2, BCL9L, B3GNT3, RNF146, TRA2B, GNA15, KRT6C, SARAF, PCDHGA11, ATG16L2, PCDHGB2, PIM1, UPK1B, H2BC13, RNF11, HOXC4,
IDI1, CLDN14, GLUD2, ASB5, COQ8B, SPIN1, JPT1, CRACR2B, CTPS2, HERPUD2, ITGBL1, SETBP1, LAT2, ENAH, MET, EDIL3, FUBP1, DRAP1, PSPC1, CTSZ, GABARAPL1, CAP1, FAM184A, ZNF592, GTF2H1,
DIDO1, UTRN, SYTL2, KCNG3, STYX, PSEN1, EGFL8, SAAL1, POLR2J4, EDAR, PLEKHA8, TTC7A, NPC1, BBOX1, TNFSF15, RCC1L, YY1, GRHL2, CRYBG2, DENND4A, KCNN4, ABL1, MTUS1, ARRDC1, HSPB8,
FOSL1, PPP1R12B, VPS18, SLC39A13, PNMA1, AKAP13, JUNB, DEDD, NOS3, PFKFB2, LILRB4, CTSB, HSPE1, PRKAB2, EMP1, HSPBAP1, ABCF2, UBE2D1, STAG3L2, KIR2DS3, CERK, ITGB8, SCNN1A, BAZ1B, SPCS2,
ACAA2, WNT2B, CLCN3, NFKBIA, VPS13C, MFN2, TSPAN4, CGB3, GBA1, TRIM55, MEAK7, ELL2, CFAP263, RIN1, SVIL, RPS18P1, BBC3, MRPL2, CIPC, RGPD6, CXCR5, COL7A1, FRMD6, DHRS3, ST6GALNAC4,
KLF10, KLRC2, DNAJC30, PHF13, KRT9, POLR2J, CTNNAL1, TMEM176A, ZBED5, HOXC6, PTPRB, HOXA11, MNT, PAFAH1B1, PLP2, VPS36, BRIX1, SMC2, LRRC8A, SUSD1, FLJ16124, FAM76B, SLC47A2, EED, RGS3,
FGD2, ZNFX1, POLR3E, HBEGF, IL6R, HIC2, PCDHGB3, ARRB2, NGF, HIP1R, FST, SLC20A1, BUD31, MPLKIP, SYNPO, RCC1, PCDHGB4, PHF19, CDK3, HEATR4, PTPN21, RELT, H2BC3, ACTR5, RMND1,
ZNG1E, THAP9, KIR2DL5B, RHCG, PMEPA1, TLCD1, UPP1, C8orf74, HLA-E, CGN, DENND2B, BFSP1, DIP2C, RNF169, RTTN, LIMK1, TGFB2, MBNL1, EIF2S1, ETS2, CAPN3, SLC9D1, NME1, MRPL49, H2AX,
EMC6, STOM, BMF, RCBTB1, FAM107B, SPATA1, LILRA1, LMO4, AVEN, MMP10, NPSA, LIMK2, PHLPP1, RDH11, KCNK15, DSP, ZDHHC3, KMT5C, SLC39A9, KRT5, CASP1, SRI, NAV2, ZFP91, NCEH1,
POLR2J3, FLJ12825, CCNL1, SRSF3, METTL27, LDOC1, LUZP2, PPP1R3D, RTN4, MYORG, CTNND1, PNP, AGR2, CCP110, ATG13, EPS8, RTKN2, PHF21A, TM2D2, AMOTL1, SERPINB13, BCAT1, RPL32P3, CDK11B, GBA1LP,
B3GNT5, ANTXR2, ZBED10P, DNAJC16, GNG12, ANXA8L1, NR1D1, DIP2C-AS1, GREB1, TMED8, DHX32, LOC644090, STK17A, CDC42EP3, KCTD1, APOO, VCPIP1, POLE3, PTGER1, RNH1, PTPRK, DCAF11, PKP2, ILF2, PRDM10,
ACYP1, MAP3K14, SNHG3, ATAD2, IRF6, TMEM176B, PMS2P5, SNRPE, ERRFI1, ANXA11, SNAI2, DGCR6, OLFML2A, RABEP1, SLC7A8, WASH3P, FHOD1, SLC8A1, LOC284912, SPRED1, PLXNA2, TMPRSS11D, TUBA1A, ALOXE3, IKZF5,
KRT74, TAF5L, METAP2, PML, ABITRAM, IFNK, FCHO2, SH3PXD2A, BTG2, CDV3, TRAF3IP2, SAMD1, PCDHGC5, PRKRIP1, NUCKS1, NCOA7, SLC4A2, ZFAND5, CNN2, RASA4, TUFT1, TMEM45B, FKBP1A, GALNTL5, ADPRHL1,
TRUB2, TLE1, USP3, RAB4A, PALM2AKAP2, PPP1R13L, MAP3K9, PPP1R15A, SLC25A28, RBMS3, UGT1A1, SIAH2, KLRD1, EXTL2, IL18, MYO5B, GABPB2, GIMAP2, ORC6, THRA, COL4A1, HMGB4, TMEM80, H2BC11, TGIF2,
LYSET, KLRC3, HSDL2, PDAP1, GKN1, GPR21, COP1, GRHL3, NUMA1, YARS1, ZNF148, IL24, FRK, TPD52, HMCN2, SLC25A45, SERINC2, PLEC, GAD1, ATP6V1D, TRAM1, ALG2, C10orf67, SLC35F2, ADGRF1,
ITGB1, TMEM87B, CAMK1G, AFG2B, QKI, TCF4, EXOC3L2, CHPF2, MEX3B, ADRM1, KLC3, ARID1B, MED28, FASTK, KRT72, RCC2, CYP2B6, USP20, PCDHGA6, BHLHE40, TMEM259, GCLM, ABLIM1, ANXA4, RXRB,
BORCS6, TIAM2, NTN1, NDFIP2, CDH13, AKR1C2, PCDHGA1, SYNE2, MDM2, GDE1, PIWIL1, PHLDB2, CHD3, UAP1, XDH, COBLL1, KRT6B, SUFU, TBC1D15, TRIM50, VDAC2, ATP6V1E1, PHLDA2, ELK4, CAP2,
CUEDC1, BIRC3, BAIAP2, COPS8, ACADVL, RASGRF1, PKM, GADD45A, TRIM8, MC1R, ATXN1, BNC1, CARNMT1, SAT1, DTL, EIF1, PHIP, ADAM9, PTGES, EDN1, SDR16C5, TRIM25, EPN2, SLC26A5, UBL3,
ARRDC4, NAA50, KIAA0040, SUGCT, KRT15, ARHGEF18, LAMA5, TNFRSF10B, VOPP1, UGT1A4, KYNU, GTPBP3, GUSBP2, ACOX1, ARHGAP11A, HOXA9, NME2, SERTAD3, KLK6, MYH9, VSNL1, FCHSD2, HOXA3, ADK, GNG5,
IL33R, NBPF17P, TRIM56, XRRA1, CDK18, SAV1, TPRA1, USPL1, SNX7, GSG1, ATG9B, RASA2, CBL, H2AC7, GUSBP1, MIPOL1, PALS1, BAZ2B, FUBP3, TGFBI, AP4E1, PPP3CA, TMEM268, KRT37, STX6,
KIR3DL1, AP4B1, CCN2, ENO3, METTL17, KNSTRN, VPS37D, SSBP3, PRMT2IP, SQOR, PCDHGA2, DSC2, NEK8, LINC00869, GIMAP4, YOD1, FAM53B, OSBPL7, GIMAP8, OIP5, RFC2, MDFI, PCDHGC4, WDR89, RNF103,
RIN2, SERTAD4, DAB2IP, EFCAB12, ACADSB, NANP, CMIP, MRPS18B, WWTR1, LIN54, PDLIM2, SNORA74A, CEMIP, OLR1, DNAJC18, PHLDB1, BROX, HNRNPA2B1, CDC6, TYRO3P, SIGIRR, LGALS3, FYB1, CREG2, IFNGR1,
CLDN1, SMG1, UBALD1, LOC613037, HIBCH, UBE2Q2, TGM2, PTS, MS4A7, RIMBP3B, OSGIN2, DSE, PTPRU, HCAR3, PRDX6, GTF2IRD1, HOXA2, KLF3, FADS2, PLEKHA1, HOMER1, FAM20A, PCDHGB6, FADS1, GSE1,
ACTR3B, DNAJC25, OSTF1, ZBTB1, SERPINB8, ARHGEF3, UGT1A7, WASH2P, MXRA7, GUSBP4, CTPS1, SAMD9, AMELX, CALM3, NPTN, HS3ST2, GPR39, ADRA1B, DENR, PXN, HOXA10, TM4SF1, LYPD1, DCLRE1A, CREB1,
S100PBP, MAGI1, ANKRD28, C1orf116, VPS35, ABCC11, WDFY3, ZNG1A, RPL37, CSNK1G3, PLB1, CLIP1, TXN, PAGR1, PPIP5K1, ARHGDIB, TMTC3, RMC1, C2CD4A, CEP350, GLRX2, MDC1, LOC338620, MARF1, RWDD1,
RAD18, UGT1A8, HOXA5, SMG9, BTBD10, C1QBP, STARD13, KRT78, VPS37B, AVPI1, CDK5, LAMB3, CDCA7L, HSP90AB1, WNT9A, CCDC198, SPINK1, AKT1S1, CXCL6, IL1R2, IKBKG, CHMP4B, CEP57, RNF144B, LRRC37B,
PKP1, MAPK8, APP, GPC1, KMT5B, CCM2L, F3, NADK, KIFC3, GTF2A1, FAT4, CIMAP1C, TFPI2, CCPG1, CATSPER2, STX10, OVOL1, IGFBP3, ACP3, CIRBP, ABHD2, CHRNA9, NUP42, C9orf43, LIMCH1,
ANO1, NHLRC2, ABL2, STK10, XRCC3, CSRNP1, RING1, KLF7, FNTB, HERC4, SMPD1, LOC401317, MOAP1, PLEKHA8P1, DHFR2, NAB2, RBKS, ST7, GPAT3, CYP2E1, MMP13, LAMC1, DMTF1, MAB21L4, ZNHIT2,
TBK1, ITPRIP, NT5E, TADA1, PGLS, AJUBA, YAP1, MYO10, DENND3, QTRT2, NEGR1, TACSTD2, CAMKK1, DIRAS3, CFAP45, UNC79, CTNNB1, LRRC61, TBC1D13, CTBS, IL38, BCAR3, RHOF, JMJD1C, GSPT1,
CHST6, GSN, AHNAK, TRIM6, PCDH1, CDC14B, CEP95, WDR37, GANC, CATSPER2P1, DIS3L, CLTRN, FZR1, ST20-AS1, CFAP68, THEMIS, SERTAD2, TSC22D2, DTX2P1-UPK3BP1-PMS2P11, ARID3B, SFN, GATA3, ZNRF2, ANKRD1, DUSP6,
MTHFS, SKAP2, MTMR11, TAGLN2, XIAP, SUCO, LINC00472, MKKS, LOC541473, YWHAQ, FERMT1, KCNK1, SHC3, ARK2C, MYL10, AKIP1, COA8, CDCA4, MALAT1, PRSS54, COX8C, RIPK4, MYH13, KRT16, GTF3C5,
RABL2A, BCR, IFRD1, LIMA1, CCDC88A, GIMAP6, WEE1, ADGRF4, C4orf36, OR2A20P, CDYL, ANXA1, CPOX, MCUB, GLI2, PCDHGA12, DDA1, POLR1D, H3-3B, EFNA5, PAWR, DKK3, TLN1, KANK1, ZNF326,
ULBP3, SLC12A3, KMT2C, CTDSPL2, PARP1, LINC01555, DDC, ANXA3, NUB1, H2BC14, ALKBH5, ZC3H12A, SLC16A1, ISY1, EIF4E, SWAP70, SOST, TUT1, SPON2, H3C12, PPIP5K2, MAX, TMUB1, FOXQ1, ARNT2,
RDH16, BEND6, PLAU, NFE2L1, SUCLA2, BCL10, EHD1, SH3GL1P2, RARB, DNTTIP2, RDX, ITPKC, GTF2IP1, NOCT, CLDN7, PRKN, ABCB6, TNPO1, UTP25, SERF1A, TUT4, CDKN1A, MICALL2, SHTN1, CCDC121,
ABR, CYP26B1, NR4A3, NMD3, TUBA1C, POGZ, CNTNAP3, SERPIND1, ASH2L, MT2A, SLC4A11, SUPT16H, EEF2KMT, TMEFF1, RPL24, TOP2B, ANXA2, NHS, MARK3, SLC19A2, RPLP2, PDLIM1, RABGAP1L, MPZL1, POLR1G,
EFNA1, CDC42BPG, URB2, SIRPB2, ACTB, TRDMT1, PTPRS, DEPDC7, TBL2, UGT1A9, SGMS1, EPHA2, SMG7, NUP88, TSC22D1, OR2A9P, LRRC57, BCL7B, NUP37, ZMYND8, COL18A1, SCRN1, SHLD2, EPB42, TMEM270,
HOXD11, MRE11, CSTF2T, SUN1, PRKAG2, PDE4DIP, H3-7, DUSP14, SEMA3C, KIR2DS5, EGLN1, SDK1, PTHLH, DDAH1, ZSCAN25, LOC441454, AGGF1, GPN1, TRAPPC3, SLC50A1, GSDME, TEDC1, CLCF1, FEM1B, RHOJ,
RBM25, FHL2, TEX12, HOXC9, VTI1B, CD36, MYO1G, HSPB1, F8, SUMO2, KCNH2, DCLRE1B, SAMSN1, TBX3, SERPINB7, SULF2, SFSWAP, LTBP2, GALNT11, GTF2I, PRRG4, RAD1, DCPH1, ANKS6, TBC1D2,
IRX5, PLEKHA4, HELZ, CELA3B, EIF4H, TMEM107, ZNF365, ECE2, STARD4, DGKD, S100A2, KIAA0513, VWCE, SOAT1, MEF2A, FOXC1, SCYL3, RUNX1-IT1, FAS, SLC33A1, AFAP1L2, CLIP2, CHMP3, CRYGN, HSPA4L,
TTBK2, MYC, TAAR1, SLC7A5P2, AKIRIN2, RPL4, PLA2G6, KDM3A, SLX4IP, UGT1A6, AQP3, CYFIP2, E2F8, VPS13B, IRF2BPL, PLA2G2E, ST3GAL4, TIPARP, RASEF, CD59, SULT1A4, ZNF462, CYP2A13, PAFAH1B2, TSPAN18,
F11R, FADD, CPSF6, CHD1, FGF1, PSMC2, LPXN, LRRC37BP1, RPS27L, NDRG1, TCEA1, SMAD3, KANK4, MCF2L2, FBXL18, SMAD6, CHCHD7, INPP5A, GNA11, PCK2, SOS2, EXT1, TMX2, MZT2B, DST,
ARID2, CLU, GNB5, ELK3, IL4R, GUK1, ZNF703, RARRES2, DNAH5, NEDD4, GPR87, SLC9A1, DYRK1A, WBP4, STRC, DDX5, PMVK, INO80C, THOC6, P2RY14, AGAP3, CLK4, PLEKHH2, EIF4G2, ZFP36L1,
LEO1, TFAP2C, SLC1A3, DKFZP547B139, ERH, SMPD4, RHOBTB3, PTBP3, CSMD2, IWS1, INTS7, TUBB2A, SERPINE1, ELP1, CTSV, RIMBP3, SPECC1, PUM1, RIN3, CYP2B7P, PLEKHF1, GPRC5A, PPP2R5A, RANBP2, EREG,
ARHGAP32, DAPP1, UBQLN1, HNRNPH1, IVL, BLCAP, TIMM10, TSPAN5, GOLIM4, PCDHGA5, SESTD1, SPTLC3, SPATA12, H2AC8, RHOC, PALD1, SLC7A5, TRIM34, KIR2DS1, SLC25A12, TMED10, HAUS4, SLC38A2, PCDHGB1, CFLAR,
ATOSA, SH3RF1, PCDHGA8, ZBTB25, PTP4A1, H2AJ, DSG3, KCTD3, NXT1, OGFRL1, MAGI3, GIMAP5, PISD, DNAJC3, RABL2B, TNK2, TRIM78P, ERAP1, SLC30A7, SLC36A2, KIR2DS4, PPM1J, DHRS12, CAPNS1, ADIRF,
PEX13, LTBP3, PLCXD2, HOXC5, CLTC, WWC1, DNAJB2, EIF3J, CD151, GATA2, PCDHGA7, CCDC191, TMEM170A, GIP, MVP, SFXN4, VCL, ALG3, CCDC14, HNRNPK, FAP, FLOT1, LYPD3, MCFD2, CDC45,
EGFR, KRT8, DKFZP451A211, DSTN, GTF2IRD2B, FKBP2, ALDH3A1, STX1A, RIMBP3C, CELF5, MAML2, IL4I1, STRN, CIZ1, HECTD1, LSM8, ARTN, LRRC28, PMS2P2, NAMPT, SLC37A2, UCHL5, TUBB6, CAPS2, PLD1,
F2RL1, NQO2, SRSF7, SH3RF2, PLOD2, ATAT1, MBOAT2, PRXL2A, ZNF165, RHBDD1, ADAMTS6, SREK1IP1, BSPRY, CREB5, DDIT4, MMP9, ZNF367, MCL1, BRMS1L, TNC, SFR1, TAX1BP3, GPD2, PRKCH, SEC14L2,
MYOF, RAP2A, HNRNPUL1, IER3, PDE4D, UGT1A10, C9orf163, EHF, TYRO3, AP3S1, NFKB1, PTK2, PCDHGA10, OSBPL1A, RFK, PPP2R5C, NEK6, SOCS6, TYW1, COL18A1-AS1, CNOT12, KLRC1, PDCD6, FAR1, CBX6,
ESRP2, SERPINB2, CRABP2, TMOD3, FANK1, SPTBN1, PICALM, SMYD2, TALDO1, LRP1, ASIC3, ATP1B3, MATR3, AGPS, HEATR1, C9orf78, MAL2, REV1, PRR3, AP1S2, AEN, SKIL, SACK1A, HSP90AA1, CDC14C,
KRT76, GPNMB, IL7R, TGIF1, MAPRE2, TAX1BP1, MTMR1, LSM10, GOLM2, ST7-OT4, IVNS1ABP, PPA1, JARID2, MGST3, ACOT2, DDX39A, SPAG9, NMRK1, ARHGAP12, PRSS23, ITGAV, MOB4, SPDYE1, WDR31, PRSS22,
ARSB, EGR2, CCDC181, PAK6, UBC, RBPJ, LRRC37A5P, SLC35E2A, PCDHGA4, YARS2, ZBTB6, ST20, ABHD11, EID3, NEBL, ZC3H7A, MAFK, EFL1, GOLGA6B, BHLHE41, HMGN2, ACAD9, ABCB8, SGCZ, TES,
RMI1, SMOX, NBPF15, NCLN, UHRF1, RPL3, PSMB7, TMEM105, RABGAP1, VPS37C, PLAG1, NFIL3, APOBEC3C, SLC3A2, MMRN2, PAN3, REV3L, LRFN4, SIN3A, KRT33A, ZNF775, NET1, TJP1, MAP2K3, MBOAT1,
SH2D3A, MFSD12, INSIG2, PCDHGA9, BMS1, TRIM6-TRIM34, CCDC50, ASCL2, AKR1C1, GADD45B, ZNF608, CLDN3, SMN2, SPRED2, MPZL2, ITGA3, NFX1, ARL4A, NID2, RHOU, NPC1L1, SFT2D2, TTC23, RAB27B, MESD,
HES1, ATP2C1, STON2, PARPBP, DPP8, EIF4A2, MARVELD1, FOXO3, SERPINB5, AGTPBP1, H4C15, PSMD14, TUBB2B, ADGRG1, DOCK5, IL1RN, TPM4, PIP5K1A, DLG4, TOR3A, OGT, CHD9, ZNF33A, NLRP1, GLS,
FOSL2, AFDN, UBR7, MBD4, LAMC2, DENND2C, PRRT1, PCDHGB8P, NAIP, ITGA2, MTHFR, ID1, EZR, ALX4, KRT7, IRF2BP2, RANGAP1, COQ4, ARL14, MAP1B, ECH1, TBL1XR1, SMURF2, SBDS, NAA40,
HROB, F2, NDST1, PRR15, SMARCD3, TRIM26, GSS, ENC1, UACA, POLG, BICD1, ATF3, COTL1, RDH13, IER5, ITSN2, STAM2, APOBEC3D, UFD1, KDSR, ZBP1, NDE1, LRTOMT, MCU, AMOTL2,
MAP3K8, FAF2, OSBPL3, DNAJC9, DSG2, RNPEPL1, TPM3, SLC6A15, POC1B, MASTL, FAU, TNFRSF1A, PTGFRN, MALT1, PLS3, HSPA5, ARHGAP6, PARP4, ARID4A, ELN, RASSF5, ANKMY1, MORF4L1, NBPF9, ALCAM,
MIB1, ANKRD2, SNCG, MS4A6E, CFLAR-AS1, LAD1, ACTR1A, CLSTN1, LRIG3, GIMAP7, UBE2R2, RAD9A, PC, CCNB2, TNFAIP8, H2BC12, TFAP2A, GID8, MTURN, KRTAP4-11, PPM1A, XKR7, THBS1, TRAF7, ZBED2,
LRATD2, KDM5B, BRD2, GSTZ1, NIBAN2, TBC1D17, POMT2, ZBTB26, ANKRD49, REPIN1, TOR1AIP1, CBX3, LAPTM5, TECR, EPS8L1, CAV1, LILRB1, SCD, SLC31A2, CHRM5, CALHM3, TLCD3A, SETD6, TRAK1, SNX16,
SLC49A4, EPB41L4A-AS1, IRX4, UGT1A3, GUSBP15, CD44, RPAIN, LRCH1, SIGLEC11, LINC02915, BLZF1, CDR2L, PITPNM2, CLDN6, TJP2, HCFC1R1, RAB38, KLF6, SLC35D1, CREB3, CLDN4, STK40, KIAA0753, CNIH1, ZW10,
ABCF1, ABCA5, BMP2K, ARHGAP21, FLJ13773, CALCR, HNRNPH3, PNPLA2, HDGF, PSCA, PRNP, COQ2, SIK2, IFT122, RSPRY1, RCSD1, MS4A14, SPMIP3, ANKRD7, MAPK6, RUNX1, FURIN, ZNF341, PURB, YME1L1,
RNF212, MELTF, SLC7A6, KAT6A, FOLR3, PFN1, TMEM52B, SGPL1, SNX5, KRT71, SPTB, HNRNPU, ADGRG6, NSFL1C, TLNRD1, BMPR2, PCBP1, CAST, RO60, MGME1, FOXA1, TNFRSF12A, ARFGAP3, WSB1, KRT79,
TINAGL1, C1orf21, BABAM2, AIDA, MLLT10, ASB2, P2RY2, PCDHGB7, MICALL1, RHOD, UST, PUS10, DNM1L, THADA, CAPN15, PTMA, ATOH7, RYK, ANO8, SMAD1, NIT2, KRT13, KRT6A, KLF4, LDHA,
KRT19, CXXC5, NSUN5, LRP11, INA, FAM86C1P, NUSAP1, FGD3, TNFSF18, CKMT1B, CRIM1, DACT1, ATG12, HTR1D, S100A10, PTPRF, DEAF1, FSTL3, NDFIP1, ZNF143, MSANTD3, CASZ1, AIFM1, TOB1, ASB10,
ZNF408, SLC25A24, AFG3L1P, ZDHHC5, CPNE2, IL1A, TSPAN15, BAIAP2L1, NDUFB2, KLC4, CD55, CD109, MAN1B1, BTG1, MIA2, BUD23, ADGRF2P, IRAG2, MOB3B, ALDH4A1, CNOT1, TMEM245, DENND1B, EPB41L4A, MB21D2,
NEDD4L, CALD1, GET4, KCNJ15, TMBIM1, BLOC1S2, CEMIP2, ACTN1, COL17A1, GIMAP1, TXNRD1, ARID5A, LOC541472, NRL, B3GALNT2, SLX1B, ATG16L1, ADM, C3orf52, WASF2, MBNL2, SLC12A8, GAS6, FBXW4P1, PERP,
FRMD8, TUBB, IDE, DTNB, MISP, WDR18, SOX12, SNAP23, ANLN, NOTCH2NLA, RAPH1, S100P, TMPRSS4, VPS35L, CWC27, DCST2, FAT2, CHML, DUSP10, SH2D4A, NUP62, BCL2L11, KBTBD2, LOXL4, FUNDC2,
CPA4, TMEM95, MTFP1, ZNF362, COL12A1, RASAL2, TTL, NME7, DSG4, PCDHGB5, RHEB, RIOK3, LDHC, HOXA4, H2AC18, WDR86, SMURF1, MYO15A, TGFA, EXT2, FBXO32, RP1L1, PMAIP1, PPP2R2D, RNF168,
SYK, PCDHGA3, SPTLC2, LNX2, KBTBD6, RAP2B, RGS12, NBPF12, ALKBH4, ANXA2R, RRP15, SMAD7, DLGAP1, GRAP, FZD9, GTF2H2, ZWILCH, BTBD7, REEP5, PRDX1, ARID1A, PMS2P1, NUDT18, NUDCD3, UGT1A5,
CLCN6, LIF, TMEM87A, KRT17, CCN1, ACAP1, H2AC17, ANGPTL4, S1PR4, MAP3K4, SREBF1, FAM217B, SUSD6, XRCC2, ATP6V1A, RAPGEF1, TSKU, G3BP1, CCDC88B, BOLA2, MED19, THBD, GLRX3, PRR34, CASP9,
CAND1, GDI2, KPNA4, HOXA6, BACH1, YWHAZ, GTF2E2, ARHGEF10, QSOX1, GIN1, VIM, KRT14, LNPEP, ADAM19, EIF1B, PLEK2, POLD4, RNF152, ETS1, ST6GAL2, LGALS9, LGALS8, DCUN1D2, SELENOH, WDR81,
OR7C1, CRY1, GLIPR1L1, SMIM3, KLC1, MYLK, ORMDL3, MYH11, RAB40C, ZFAS1, LOC554174, PIK3C2B, PRDM10-DT, CORO1C, MAZ, NPM3, TRIM32, OPN3, LPAR5, KRT80, PACSIN3, FNBP1, MGC20647, ID3, INIP,
NSUN3, H2AZ2, NOTCH2, AHR, AZIN1, PARP8, PRRT2, CCL2, SLC7A1, MITF, SALL4, HOXC8, TEFM, ANKRD10, CYP27C1, HOXA7, RBBP5, EIF3A, ETFA, ZNF335, ST3GAL5, PDE10A, TBX19, HABP4, SRY,
JUP, ARHGEF5, CAVIN3, ARHGAP22

Gene set: SMAD3-18955504-HaCaT-human
Study: PMID:18955504
